microRNA set: negative regulation of DNA-templated transcription initiation (GO:2000143)
Species: Homo sapiens
Database: miEAA, GO Annotations indirect mature

microRNAs (71):
hsa-miR-1263, hsa-miR-130a-3p, hsa-miR-130b-3p, hsa-miR-1321, hsa-miR-135b-3p, hsa-miR-140-3p, hsa-miR-143-5p, hsa-miR-149-3p, hsa-miR-15b-5p, hsa-miR-185-3p, hsa-miR-18a-5p, hsa-miR-2276-5p, hsa-miR-28-5p, hsa-miR-301a-3p, hsa-miR-301b-3p, hsa-miR-3139, hsa-miR-3174, hsa-miR-330-3p, hsa-miR-3663-5p, hsa-miR-3666, hsa-miR-3688-5p, hsa-miR-375-3p, hsa-miR-4270, hsa-miR-4278, hsa-miR-4295,
hsa-miR-4441, hsa-miR-4473, hsa-miR-4487, hsa-miR-454-3p, hsa-miR-4671-3p, hsa-miR-4675, hsa-miR-4707-3p, hsa-miR-4716-3p, hsa-miR-4723-5p, hsa-miR-4728-5p, hsa-miR-4731-5p, hsa-miR-4739, hsa-miR-4741, hsa-miR-4756-5p, hsa-miR-5004-5p, hsa-miR-5698, hsa-miR-574-5p, hsa-miR-615-5p, hsa-miR-6499-3p, hsa-miR-6732-5p, hsa-miR-6749-3p, hsa-miR-6754-5p, hsa-miR-6764-3p, hsa-miR-6785-5p, hsa-miR-6794-5p,
hsa-miR-6795-3p, hsa-miR-6805-5p, hsa-miR-6824-3p, hsa-miR-6825-5p, hsa-miR-6826-3p, hsa-miR-6846-5p, hsa-miR-6848-5p, hsa-miR-6867-5p, hsa-miR-6869-5p, hsa-miR-6870-5p, hsa-miR-6883-5p, hsa-miR-6887-3p, hsa-miR-708-5p, hsa-miR-7106-5p, hsa-miR-7111-5p, hsa-miR-7152-3p, hsa-miR-7154-3p, hsa-miR-765, hsa-miR-7974, hsa-miR-877-5p, hsa-miR-891a-3p
